Organism: Homo sapiens
Source: Enrichr library GTEx Aging Signatures 2021
Set type: genes differentially expressed between older and younger samples
Resource: https://gtexportal.org/

Up-regulated or higher (250):
AADACL4, ABCA17P, ABCC6P1, ADAM29, ADGRG4, ADGRG7, ADRB3, ANKRD18B, ANKRD20A11P, BEX2, BEX5, BRS3, C14orf39, C8orf34, CA1, CACNA2D3-AS1, CCL11, CCNA2, CCNO, CDKL2, CDKN2A, CDKN2B-AS1, CDS1, CES1P1, CHI3L1,
CLGN, CLVS2, CNKSR2, CNTFR, CNTFR-AS1, COL20A1, CPEB1-AS1, CSF3, CST6, CXCL11, CYCSP23, CYP21A1P, CYP3A7, CYP4F12, DCX, DDX20P1, DHDH, DMKN, DNAH11, DNASE1L3, DPY19L2P4, DPYS, DUSP26, EDA2R, ELAVL2,
EN2, ERICH3, ETV7, EZHIP, FBXO2, FEV, FGFBP2, FGFR4, FGG, FMO2, FOXG1, G3BP1P1, GFRA1, GIRGL, GPHA2, GPR50, GPR50-AS1, GRIA2, H2AC8, H2BC18, H2BC26, H2BC5, H2BC6, H2BC7, H2BC8,
H2BC9, H4C5, HADHAP1, HBA1, HBA2, HBB, HBD, HBM, HFM1, HMSD, HNRNPMP1, HRK, HSPA1B, HYMAI, IGDCC3, IGF2, IGF2-AS, IL22RA1, IQCF1, KCNH5, KLHDC8A, KRT18P31, KRT8P36, KRT8P50, KRTDAP,
LEMD1, LEMD1-DT, LINC00954, LINC01012, LINC01018, LINC01224, LINC01785, LINC01847, LINC02360, LINC02572, LIPJ, LMO7DN, LNCTAM34A, LOC100128164, LOC100128317, LOC100129878, LOC100286946, LOC101927480, LOC101929124, LOC105372412, LOC105375166, LOC107985075, LOC112267871, LOC399900, LRAT,
LRFN2, LTO1P1, MAP1LC3B2, MAP3K15, MAPK15, MAT1A, MGC12916, MIMT1, MNX1, MTATP6P26, MTCO1P28, MTCO3P11, MTHFD2P1, MTND1P8, MTND3P10, MTRNR2L4, MYO15A, NANOG, NKX3-2, NPFFR1, NSRP1P1, NUP62CL, NUTF2P6, OR52B3P, OR52N4,
OVOS2P, PAK6-AS1, PAX1, PCDH10-DT, PCDH11X, PCDH9, PKIA, PKIA-AS1, PLAG1, PLIN5, POU3F4, PPDPFL, PPP1R8P1, PRKAR1AP1, PRSS16, PRSS45P, PRSS46P, PTCHD4, PTPRQ, PURPL, RADX, RASSF6, RAX2, RBBP8P1, RBM11,
RBMXL3, RFX8, RHO, RHOXF1P1, RIMS2, RLN2, RNA5SP18, RNF128, RNU1-67P, RPA4, RPL13AP12, RPL21P65, RPL21P99, RPL22P19, RPL23AP83, RPL31P50, RPL32P32, RPL35AP29, RPS12P17, RPS14P1, RPS18P14, RPS26P45, RPS3AP3, RXFP2, SCAND3P1,
SCARNA22, SCAT2, SEMA3E, SGCG, SH3GL3, SHOX2, SLC16A10, SLC4A1, SLC6A11, SLC6A14P1, SLC6A15, SLED1, SMARCE1P1, SMIM45, SNORA20, SNORA33, SNORA63C, SNORD14E, SNORD16, SNRPCP16, SPACA6-AS1, SPMIP8, ST7-OT4, STAC2, STEAP2-AS1,
SUMO4, SUPT20HL1, SYT16, TAS2R64P, TCEAL6, TEDDM1, TFPI2, TMEFF2, TMEM196, TMEM221, TMEM272, TMEM74, TNFSF14, TSPAN19, TTC3-AS1, TUBB8P7, UICLM, UNC13C, VLDLR-AS1, VSX1, VTCN1, XKR9, ZBTB20-AS1, ZFX-AS1, ZYG11A

Down-regulated or lower (250):
SYTL5 PTGDS ACTG2 RPS3AP53 LINC02388 SLITRK4 MYCL NSG1 SLC24A2 LYZ TPSB2 MSLNL HMGB3 IGFBPL1 NAA11 TLR7 LINC01317 PAQR5 TMEM59L FOXA3 GPR37 MARCHF10 THY1 IL31RA ADAMTS14
RIMS1 COL6A4P1 ABTB3 CCDC169 BRINP1 CD1B CRABP2 LOC101927692 RTN2 KCNA4 LOC105369203 PRSS35 RSPO4 LINC00595 TTC9 GREM1 CRLF1 RAB3C LINC01345 RUBCNL GSDMA PTHLH MFAP5 ITGB1BP2 AQP2
DKK3 CPXM1 LGALS2 HSPB3 DPP6 HTR2B KCNN1 ASPHD1 SLC46A2 IL20 MRGPRX2 MXRA5Y FAM43B FSTL4 RPL7P29 MMP7 SULT1E1 CCL21 MOXD1 SLC1A2 FAM131B SLC52A1 MFSD6L PLCL1 ZNF469
CXCR3 SEL1L2 TNC SLC35F4 FNDC10 PAGE4 NLGN4X NRXN3 NOG HABP2 LINC01940 MRGPRD KCNK4 LOC105370854 HUNK SIGLEC17P RASL11B SPOCD1 FLNC ADAMTS15 GREM1-AS1 CLDN10 DIO2 HSD17B2 MCHR1
FOXN4 TPSD1 EPPK1 CORIN PAEP GDNF CATSPERZ DIRAS2 RIMS4 GAL3ST3 ID1 AVPR1A DKK1 GPR161 FAM9B FNDC1 LINC02015 RHEX SPATA31C2 OR2C3 SORCS3 MORN5 NALF1 CDYL2 CD1C
CPA3 STXBP5L KIF23 CA12 TRIM61 RD3 PRSS59P SCG2 IGSF5 APOE CAMK2N2 SEMA3C CIDEC RPL7AP28 ISM1 ABCC3 MUC12-AS1 SIX2 DCAF12L2 CBLN1 LCNL1 LOC101929536 P4HA3 GPRIN1 RBFOX3
LINC01778 SYT14 POU1F1 JPH1 SYT3 CAP1P1 NRG3 HSPA2 SOHLH2 GYG2 DAPP1 SDSL METTL21C CACNG8 CXCL13 VAT1L SLC18A2 LINC01541 CRACD LRRC4 KCNK13 CHST2 AMER2 CCIN RGS7
FAT1 LHFPL3 PRLHR PPIAP39 SOX30 PHACTR3 AFF2 TMEM252 CD1E RASSF2 TXNDC2 MMP26 CCDC160 CDH2 SYNC SHROOM3 HTR4 SDC3 NEXN ASIC2 KIF23-AS1 APCDD1L PGBD5 ALDH1B1 FBXL22
CACNG4 NAPSB DNAJC22 SPMAP2 TMEM102 IGFBP2 KCNS2 CD24 QPCT TPSAB1 CREB3L1 MIR22HG GREB1L SHISA6 DCAF12L1 NMUR2 NPW RTL3 SAMD14 SEZ6L HR HNF1B ADGRB2 HTR1E RPS24P10
MEDAG SLC7A4 RNASE2 GABRP SPOCK1 LRRC55 SEZ6L2 SIGLEC6 INSYN1 AP1M2 C19orf81 GRM7 EXTL1 RGS11 GTF2A1L MIR3142HG IL11 GABRQ CYP4F22 PCDH20 LINC01088 UCA1 CCDC87 LGI3 FLT3

Set: GTEx Uterus 20-29 vs 60-69
